# Hennekam syndrome

Organism: Xenopus laevis
Source: Alliance of Genome Resources disease annotations
Evidence codes: IEA electronic annotation

A lymphatic system disease characterized by he presence of intestinal lymphangiectasia, mental retardation, and characteristic facial anomalies. It is inherited in an autosomal recessive pattern. Most individuals with Hennekam syndrome have characteristic facial abnormalities, such as a flat face with accompanying puffy eyelids and hypertelorism; the nasal bridge is typically flat and the ears are typically small. Congenital extremity and genital lymphedema is present in most patients.

Associated genes (6):
- adamts3.L (ADAM metallopeptidase with thrombospondin type 1 motif 3 L homeolog): implicated via orthology, IEA based on ADAMTS3 (Hsa)
- adamts3.S (ADAM metallopeptidase with thrombospondin type 1 motif 3 S homeolog): implicated via orthology, IEA based on ADAMTS3 (Hsa)
- ccbe1.L (collagen and calcium binding EGF domains 1 L homeolog): implicated via orthology, IEA based on CCBE1 (Hsa)
- ccbe1.S (collagen and calcium binding EGF domains 1 S homeolog): implicated via orthology, IEA based on CCBE1 (Hsa)
- fat4.L (FAT atypical cadherin 4 L homeolog): implicated via orthology, IEA based on FAT4 (Hsa)
- fat4.S (FAT atypical cadherin 4 S homeolog): implicated via orthology, IEA based on FAT4 (Hsa)

Identifier: DOID:0060366
Synonyms: generalized lymphatic dysplasia; Hennekam Lymphangiectasia Lymphedema Syndrome; Lymphangiectasies and lymphedema Hennekam type; lymphedema-lymphangiectasia-intellectual disability syndrome; lymphedem-lymphangiectasia-intellectual disability syndrome
Parent terms: is a syndrome; is a lymphedema; is a lymphatic system disease; is a Intestinal Lymphangiectasis; is a Craniofacial Abnormalities
